# protein kinase C signaling

Organism: Drosophila melanogaster
Source: Gene Ontology annotations
Aspect: biological process
Evidence codes: ISS sequence or structural similarity

A series of reactions, mediated by the intracellular serine/threonine kinase protein kinase C, which occurs as a result of a single trigger reaction or compound.

Genes annotated directly (1):
- CG31140 (uncharacterized protein): involved in, ISS

Identifier: GO:0070528
Synonyms: PKC signal transduction; protein kinase C signal transduction
Parent terms: is a intracellular signal transduction
